Organism: Salmonella enterica Typhimurium LT2
Source: iModulonDB, dataset core
Method: independent component analysis of an RNA expression compendium
Expression variance explained: 0.14%

Member genes:
- cspE (STM0629): RNA chaperone, negative regulator of cspA transcription [Transcription]
- cspC (STM1837): cold shock protein [Transcription]

iModulon: csp-2 iModulon
Category: Uncharacterized
